Organism: Macaca mulatta
Source: Gene Ontology annotations
Aspect: molecular function
Evidence codes: IBA biological aspect of ancestor; IEA electronic annotation

Genes annotated directly (2):
- MTHFD1L (methylenetetrahydrofolate dehydrogenase (NADP+ dependent) 1 like): enables, IBA; IEA
- MTHFD1 (methylenetetrahydrofolate dehydrogenase, cyclohydrolase and formyltetrahydrofolate synthetase 1): enables, IEA

GO term: formate-tetrahydrofolate ligase activity
Catalysis of the reaction: ATP + formate + tetrahydrofolate = ADP + phosphate + 10-formyltetrahydrofolate.
Identifier: GO:0004329
Synonyms: 10-formyl-THF synthetase activity
Parent terms: is a ligase activity, forming carbon-nitrogen bonds
